OXER1 (Homo sapiens): relations recorded in curated interaction databases

OXER1 interacts with ANAPC11 (IntAct/BioGRID) [PMID 32296183]; ARRB2 (BioGRID) [PMID 24733850]; ASB13 (IntAct/BioGRID) [PMID 32296183]; ATG9A (IntAct/BioGRID) [PMID 32296183]; CCNK (IntAct/BioGRID) [PMID 32296183]; CRYBA2 (IntAct/BioGRID) [PMID 32296183]; EFCAB3 (IntAct/BioGRID) [PMID 32296183]; ERG (BioGRID) [PMID 31699956]; ESRP1 (IntAct/BioGRID) [PMID 32296183]; FOXH1 (IntAct/BioGRID) [PMID 32296183]; HNF1B (IntAct/BioGRID) [PMID 32296183]; HNRNPH1 (IntAct/BioGRID) [PMID 32296183]; HNRNPL (BioGRID) [PMID 28611215]; HSP90B1 (BioGRID) [PMID 36348010]; INTS11 (IntAct/BioGRID) [PMID 32296183]; JMJD7 (IntAct/BioGRID) [PMID 32296183]; KRT9 (BioGRID) [PMID 31699956]; KRTAP12-3 (IntAct/BioGRID) [PMID 32296183]; KRTAP19-5 (IntAct/BioGRID) [PMID 32296183]; KRTAP4-2 (IntAct/BioGRID) [PMID 32296183]; KRTAP5-6 (IntAct/BioGRID) [PMID 32296183]; KRTAP6-3 (BioGRID) [PMID 32296183]; LASP1 (IntAct/BioGRID) [PMID 32296183]; MARS1 (IntAct/BioGRID) [PMID 30021884]; MED25 (IntAct/BioGRID) [PMID 32296183].
OXER1 interacts with NCS1 (IntAct/BioGRID) [PMID 32296183]; NEK8 (IntAct/BioGRID) [PMID 32296183]; NOC4L (IntAct/BioGRID) [PMID 32296183]; NOP2 (BioGRID) [PMID 36348010]; OTX1 (IntAct/BioGRID) [PMID 32296183]; PLSCR4 (IntAct/BioGRID) [PMID 32296183]; POTEKP (BioGRID) [PMID 31699956]; PRKAB2 (IntAct/BioGRID) [PMID 32296183]; PROP1 (IntAct/BioGRID) [PMID 32296183]; PRR20A (BioGRID) [PMID 32296183]; PRR20B (BioGRID) [PMID 32296183]; PRR20C (BioGRID) [PMID 32296183]; PRR20D (IntAct/BioGRID) [PMID 32296183]; PRR20E (BioGRID) [PMID 32296183]; PRR35 (IntAct/BioGRID) [PMID 32296183]; RAMAC (IntAct/BioGRID) [PMID 32296183]; RBFOX2 (IntAct/BioGRID) [PMID 32296183]; RBM25 (BioGRID) [PMID 31699956]; RECK (BioGRID) [PMID 32296183]; RNF208 (IntAct/BioGRID) [PMID 32296183]; RNF38 (IntAct/BioGRID) [PMID 32296183]; RNF44 (IntAct/BioGRID) [PMID 32296183]; RPS16 (BioGRID) [PMID 31699956]; RUNX3 (BioGRID) [PMID 29417297]; SPOP (BioGRID) [PMID 31699956].
OXER1 interacts with SSB (IntAct/BioGRID) [PMID 30021884]; TFG (IntAct/BioGRID) [PMID 32296183]; TLE5 (IntAct/BioGRID) [PMID 32296183]; TP53BP1 (IntAct/BioGRID) [PMID 32296183]; TRIM25 (BioGRID) [PMID 29117863]; TRIM28 (BioGRID) [PMID 36348010]; VGLL3 (IntAct/BioGRID) [PMID 32296183]; ZBTB32 (IntAct/BioGRID) [PMID 32296183]; ZC3H10 (IntAct/BioGRID) [PMID 32296183]; ZIC1 (IntAct/BioGRID) [PMID 32296183].